Organism: Mus musculus
Source: Mouse Genome Informatics, Mammalian Phenotype annotations of single-gene genotypes

Genes whose perturbation gives this phenotype (6):
- Apaf1 (apoptotic peptidase activating factor 1): Apaf1<Gt(IRESBetageo)XIX18Pgr>/Apaf1<Gt(IRESBetageo)XIX18Pgr> PMID:9753320
- Br (brachyrrhine): Br/Br PMID:9482226
- Hoxa2 (homeobox A2): Hoxa2<tm1Grid>/Hoxa2<tm1Grid> PMID:29218017
- Lrrc32 (leucine rich repeat containing 32): Lrrc32<tm1Zhli>/Lrrc32<tm1Zhli> PMID:28912269
- Snai2 (snail family zinc finger 2): Snai2<tm2Grid>/Snai2<tm2Grid> PMID:17376812
- Tgfb3 (transforming growth factor, beta 3): Tgfb3<tm1Jhg>/Tgfb3<tm1Jhg> PMID:7493022; Tgfb3<tm1Doe>/Tgfb3<tm1Doe> PMID:7493021; Tgfb3<tm1Doe>/Tgfb3<tm1Doe> PMID:25358290

Phenotype: persistence of medial edge epithelium during palatal shelf fusion
palatal shelves meet at the midline during development but do not adhere along the medial edge epithelia, and fail to form the midline epithelial seam
Identifier: MP:0009889
Parent terms: is a abnormal palatal shelf fusion at midline
